Relations of Homo sapiens ZC3H18 in curated interaction databases, through Pathway Commons (part 2 of 2)

ZC3H18 interacts with PCBP2 (BioGRID) [PMID 29298432]; PCGF1 (IntAct/BioGRID) [PMID 27505670]; PCID2 (BioGRID) [PMID 29298432]; PDCD11 (BioGRID) [PMID 29298432]; PES1 (BioGRID) [PMID 29298432]; PFN1 (BioGRID) [PMID 29298432]; PGAM5 (IntAct/BioGRID) [PMID 29298432]; PHB1 (BioGRID) [PMID 29298432]; PHB2 (BioGRID) [PMID 29298432]; PHF5A (IntAct/BioGRID) [PMID 29298432]; PHGDH (BioGRID) [PMID 29298432]; PHLDB1 (BioGRID) [PMID 29298432]; PIP (BioGRID) [PMID 29298432]; PIP5K1A (IntAct/BioGRID) [PMID 28514442, 33961781]; PKM (BioGRID) [PMID 29298432]; PLD1 (BioGRID) [PMID 35007762]; PLEKHA4 (BioGRID) [PMID 31091453]; PLRG1 (BioGRID) [PMID 29298432]; PNN (BioGRID) [PMID 26344197, 29298432]; PNO1 (BioGRID) [PMID 29298432]; POLDIP3 (BioGRID) [PMID 29298432]; POLR1G (BioGRID) [PMID 29298432]; POLR2H (BioGRID) [PMID 29298432]; POLR2L (BioGRID) [PMID 29298432]; POP7 (BioGRID) [PMID 29298432].
ZC3H18 interacts with PPAN (BioGRID) [PMID 29298432]; PPHLN1 (IntAct/BioGRID) [PMID 28514442, 29298432, 33961781]; PPIA (BioGRID) [PMID 29298432]; PPIB (BioGRID) [PMID 29298432]; PPIE (IntAct/BioGRID) [PMID 28514442, 29298432, 33961781]; PPIG (IntAct/BioGRID) [PMID 28514442, 29298432, 33961781]; PPIH (BioGRID) [PMID 29298432]; PPIL1 (BioGRID) [PMID 29298432]; PPIL3 (BioGRID) [PMID 29298432]; PPP1CA (BioGRID) [PMID 29298432]; PPP1CC (BioGRID) [PMID 29298432, 30344098]; PPP2R1A (BioGRID) [PMID 29298432]; PQBP1 (BioGRID) [PMID 29298432]; PRC1 (BioGRID) [PMID 29298432, 31586073]; PRDX1 (BioGRID) [PMID 29298432]; PRDX2 (BioGRID) [PMID 29298432]; PRDX3 (BioGRID) [PMID 29298432]; PRKN (BioGRID) [PMID 35256949, 35509820]; PRKRA (BioGRID) [PMID 29298432, 33961781]; PRP4K (IntAct/BioGRID) [PMID 28514442, 29298432, 33961781, 35271311]; PRPF19 (BioGRID) [PMID 29298432]; PRPF3 (BioGRID) [PMID 29298432]; PRPF31 (BioGRID) [PMID 29298432]; PRPF38A (BioGRID) [PMID 29298432]; PRPF38B (IntAct/BioGRID) [PMID 28514442, 29298432, 33961781].
ZC3H18 interacts with PRPF4 (BioGRID) [PMID 29298432]; PRPF40A (IntAct/BioGRID) [PMID 28514442, 29298432, 33961781]; PRPF6 (BioGRID) [PMID 29298432]; PRPF8 (BioGRID) [PMID 28515276, 29298432]; PRRC2A (BioGRID) [PMID 29298432]; PRRC2C (BioGRID) [PMID 29298432]; PRSS3 (BioGRID) [PMID 29298432]; PSIP1 (BioGRID) [PMID 22939629, 29298432]; PSMD3 (IntAct) [PMID 29298432]; PSPC1 (BioGRID) [PMID 29298432]; PTBP1 (BioGRID) [PMID 29298432]; PTGER3 (IntAct/BioGRID) [PMID 26186194, 28514442, 33961781]; PTMA (BioGRID) [PMID 29298432]; PUM3 (BioGRID) [PMID 29298432]; PURA (BioGRID) [PMID 29298432]; PURB (BioGRID) [PMID 29298432]; PURG (BioGRID) [PMID 33961781]; PWP1 (BioGRID) [PMID 29298432]; PWP2 (BioGRID) [PMID 29298432]; PYCR1 (BioGRID) [PMID 29298432]; PYCR2 (BioGRID) [PMID 29298432]; PYHIN1 (BioGRID) [PMID 28077445]; RACK1 (BioGRID) [PMID 29298432]; RAD18 (BioGRID) [PMID 31076518]; RAE1 (BioGRID) [PMID 29298432].
ZC3H18 interacts with RALGPS2 (BioGRID) [PMID 29298432]; RALY (IntAct/BioGRID) [PMID 28514442, 29298432, 33961781]; RAN (BioGRID) [PMID 29298432]; RANBP1 (BioGRID) [PMID 29298432]; RANGAP1 (BioGRID) [PMID 29298432]; RARA (BioGRID) [PMID 29298432]; RARS1 (BioGRID) [PMID 29298432]; RBBP4 (BioGRID) [PMID 29298432]; RBBP6 (IntAct/BioGRID) [PMID 28514442, 29298432, 33961781]; RBBP7 (BioGRID) [PMID 29298432]; RBM10 (BioGRID) [PMID 29298432]; RBM11 (BioGRID) [PMID 29298432, 33961781]; RBM14 (IntAct/BioGRID) [PMID 22939629, 29298432]; RBM15 (IntAct/BioGRID) [PMID 28514442, 29298432, 33961781]; RBM15B (IntAct/BioGRID) [PMID 28514442, 29298432, 33961781]; RBM17 (BioGRID) [PMID 29298432]; RBM22 (BioGRID) [PMID 29298432]; RBM25 (IntAct/BioGRID) [PMID 28514442, 29298432, 33961781]; RBM27 (BioGRID) [PMID 29298432]; RBM28 (BioGRID) [PMID 29298432]; RBM3 (BioGRID) [PMID 29298432]; RBM34 (IntAct/BioGRID) [PMID 29298432]; RBM39 (BioGRID) [PMID 29298432, 35271311]; RBM4 (BioGRID) [PMID 29298432]; RBM42 (BioGRID) [PMID 29298432, 35271311].
ZC3H18 interacts with RBM4B (BioGRID) [PMID 33961781]; RBM6 (IntAct/BioGRID) [PMID 28514442, 33961781, 35271311]; RBM7 (IntAct/BioGRID) [PMID 26496610, 28514442, 29298432, 33961781]; RBM8A (IntAct/BioGRID) [PMID 29298432]; RBMX (IntAct/BioGRID) [PMID 22939629, 29298432]; RBMX2 (BioGRID) [PMID 29298432]; RBMXL1 (IntAct/BioGRID) [PMID 28514442, 29298432, 33961781]; RCC2 (BioGRID) [PMID 29298432]; RCL1 (BioGRID) [PMID 29298432]; REXO4 (BioGRID) [PMID 29298432]; RFC4 (BioGRID) [PMID 29298432]; RNF113A (BioGRID) [PMID 35819319]; RNF40 (BioGRID) [PMID 35271311]; RNPS1 (IntAct/BioGRID) [PMID 17353931, 26344197, 29298432]; RPF1 (BioGRID) [PMID 29298432]; RPF2 (BioGRID) [PMID 29298432]; RPL10 (IntAct/BioGRID) [PMID 29298432]; RPL10A (IntAct/BioGRID) [PMID 29298432]; RPL11 (IntAct/BioGRID) [PMID 29298432]; RPL12 (IntAct/BioGRID) [PMID 29298432]; RPL13 (IntAct/BioGRID) [PMID 29298432, 33961781]; RPL13A (IntAct/BioGRID) [PMID 29298432]; RPL14 (IntAct/BioGRID) [PMID 29298432]; RPL15 (IntAct/BioGRID) [PMID 29298432, 33961781]; RPL17 (IntAct/BioGRID) [PMID 29298432].
ZC3H18 interacts with RPL18 (IntAct/BioGRID) [PMID 29298432]; RPL18A (IntAct/BioGRID) [PMID 29298432]; RPL19 (IntAct/BioGRID) [PMID 29298432]; RPL21 (IntAct/BioGRID) [PMID 29298432]; RPL22 (IntAct/BioGRID) [PMID 29298432]; RPL23 (IntAct/BioGRID) [PMID 29298432]; RPL23A (IntAct/BioGRID) [PMID 29298432]; RPL24 (IntAct/BioGRID) [PMID 29298432]; RPL26 (IntAct/BioGRID) [PMID 29298432]; RPL26L1 (BioGRID) [PMID 29298432]; RPL27 (IntAct/BioGRID) [PMID 29298432]; RPL27A (IntAct/BioGRID) [PMID 29298432]; RPL28 (IntAct/BioGRID) [PMID 29298432]; RPL29 (IntAct/BioGRID) [PMID 29298432]; RPL3 (IntAct/BioGRID) [PMID 29298432]; RPL30 (IntAct/BioGRID) [PMID 29298432]; RPL31 (IntAct/BioGRID) [PMID 29298432, 34079125]; RPL32 (IntAct/BioGRID) [PMID 29298432]; RPL34 (IntAct/BioGRID) [PMID 29298432]; RPL35 (IntAct/BioGRID) [PMID 29298432]; RPL35A (IntAct/BioGRID) [PMID 29298432]; RPL36 (IntAct/BioGRID) [PMID 29298432]; RPL36A (IntAct/BioGRID) [PMID 29298432]; RPL36AL (BioGRID) [PMID 29298432]; RPL37 (IntAct/BioGRID) [PMID 29298432].
ZC3H18 interacts with RPL37A (IntAct/BioGRID) [PMID 29298432]; RPL38 (IntAct/BioGRID) [PMID 29298432]; RPL39 (BioGRID) [PMID 29298432]; RPL4 (IntAct/BioGRID) [PMID 29298432]; RPL6 (IntAct/BioGRID) [PMID 26344197, 29298432]; RPL7 (IntAct/BioGRID) [PMID 29298432]; RPL7A (IntAct/BioGRID) [PMID 29298432]; RPL7L1 (BioGRID) [PMID 29298432]; RPL8 (IntAct/BioGRID) [PMID 29298432]; RPL9 (IntAct/BioGRID) [PMID 29298432]; RPL9P7 (IntAct/BioGRID) [PMID 29298432]; RPL9P8 (IntAct/BioGRID) [PMID 29298432]; RPLP0 (IntAct/BioGRID) [PMID 29298432, 33961781]; RPLP1 (IntAct/BioGRID) [PMID 29298432]; RPLP2 (IntAct/BioGRID) [PMID 29298432]; RPN1 (BioGRID) [PMID 29298432]; RPN2 (BioGRID) [PMID 29298432]; RPP25L (BioGRID) [PMID 29298432]; RPS10 (IntAct/BioGRID) [PMID 29298432]; RPS11 (IntAct/BioGRID) [PMID 29298432]; RPS12 (BioGRID) [PMID 29298432]; RPS13 (IntAct/BioGRID) [PMID 29298432]; RPS14 (IntAct/BioGRID) [PMID 29298432]; RPS15 (BioGRID) [PMID 29298432]; RPS15A (BioGRID) [PMID 29298432].
ZC3H18 interacts with RPS16 (IntAct/BioGRID) [PMID 29298432]; RPS17 (BioGRID) [PMID 29298432]; RPS18 (IntAct/BioGRID) [PMID 29298432]; RPS19 (IntAct/BioGRID) [PMID 29298432]; RPS2 (BioGRID) [PMID 29298432]; RPS20 (BioGRID) [PMID 29298432]; RPS23 (BioGRID) [PMID 29298432]; RPS24 (IntAct/BioGRID) [PMID 29298432]; RPS25 (IntAct/BioGRID) [PMID 29298432]; RPS26 (BioGRID) [PMID 29298432]; RPS27 (IntAct/BioGRID) [PMID 29298432]; RPS27A (IntAct/BioGRID) [PMID 29298432]; RPS27L (BioGRID) [PMID 29298432]; RPS29 (BioGRID) [PMID 29298432]; RPS3 (BioGRID) [PMID 29298432]; RPS3A (IntAct/BioGRID) [PMID 29298432]; RPS4X (IntAct) [PMID 29298432]; RPS5 (BioGRID) [PMID 29298432]; RPS6 (BioGRID) [PMID 29298432]; RPS7 (IntAct/BioGRID) [PMID 29298432]; RPS8 (IntAct/BioGRID) [PMID 29298432]; RPS9 (IntAct/BioGRID) [PMID 29298432]; RPSA (BioGRID) [PMID 29298432]; RRP1 (BioGRID) [PMID 29298432]; RRP12 (BioGRID) [PMID 29298432].
ZC3H18 interacts with RRP15 (BioGRID) [PMID 29298432]; RRP1B (BioGRID) [PMID 29298432]; RRP36 (BioGRID) [PMID 29298432]; RRS1 (BioGRID) [PMID 29298432]; RSBN1 (IntAct/BioGRID) [PMID 28514442, 33961781]; RSL1D1 (BioGRID) [PMID 29298432]; RSRC1 (BioGRID) [PMID 29298432]; RSRC2 (BioGRID) [PMID 29298432]; RTCB (BioGRID) [PMID 29298432]; RTF1 (BioGRID) [PMID 26344197]; RTRAF (BioGRID) [PMID 29298432]; RUVBL1 (BioGRID) [PMID 29298432]; RUVBL2 (BioGRID) [PMID 29298432]; S100A9 (IntAct/BioGRID) [PMID 22939629, 29298432]; SAFB (BioGRID) [PMID 22939629, 29298432]; SAFB2 (BioGRID) [PMID 29298432]; SAP18 (IntAct/BioGRID) [PMID 29298432]; SAP30BP (BioGRID) [PMID 29298432]; SART1 (BioGRID) [PMID 29298432]; SCML1 (BioGRID) [PMID 29298432]; SDF2L1 (BioGRID) [PMID 29298432]; SEC61B (BioGRID) [PMID 29298432]; SENP3 (BioGRID) [PMID 33961781]; SENP7 (BioGRID) [PMID 29298432]; SEPTIN2 (BioGRID) [PMID 22939629].
ZC3H18 interacts with SET (BioGRID) [PMID 29298432]; SF1 (IntAct/BioGRID) [PMID 26420826, 29298432]; SF3A1 (BioGRID) [PMID 22939629, 29298432, 35271311]; SF3A2 (IntAct/BioGRID) [PMID 17332742, 29298432, 35271311]; SF3A3 (BioGRID) [PMID 29298432]; SF3B1 (BioGRID) [PMID 29298432, 35271311]; SF3B2 (BioGRID) [PMID 29298432]; SF3B3 (BioGRID) [PMID 22939629, 29298432]; SF3B4 (BioGRID) [PMID 29298432]; SF3B5 (IntAct/BioGRID) [PMID 29298432]; SF3B6 (IntAct/BioGRID) [PMID 22939629, 29298432]; SFN (BioGRID) [PMID 29298432]; SFPQ (IntAct/BioGRID) [PMID 29298432]; SFSWAP (BioGRID) [PMID 29298432]; SFXN1 (BioGRID) [PMID 29298432]; SHMT2 (BioGRID) [PMID 29298432]; SHROOM3 (BioGRID) [PMID 29298432]; SIRT7 (BioGRID) [PMID 22586326]; SKIC8 (BioGRID) [PMID 29298432]; SKP1 (BioGRID) [PMID 29298432]; SLC16A1 (BioGRID) [PMID 29298432]; SLC25A1 (BioGRID) [PMID 29298432]; SLC25A11 (BioGRID) [PMID 29298432]; SLC25A3 (BioGRID) [PMID 29298432]; SLC25A5 (BioGRID) [PMID 29298432].
ZC3H18 interacts with SLC25A6 (IntAct/BioGRID) [PMID 29298432]; SLC3A2 (BioGRID) [PMID 26344197]; SLTM (IntAct/BioGRID) [PMID 28514442, 29298432]; SMARCA5 (BioGRID) [PMID 29298432]; SMARCAD1 (BioGRID) [PMID 21549307]; SMC1A (BioGRID) [PMID 29298432]; SMC2 (BioGRID) [PMID 29298432]; SMC3 (BioGRID) [PMID 29298432]; SMNDC1 (BioGRID) [PMID 29298432]; SMU1 (BioGRID) [PMID 22939629, 29298432]; SND1 (BioGRID) [PMID 29298432]; SNIP1 (BioGRID) [PMID 29298432]; SNRNP200 (BioGRID) [PMID 29298432]; SNRNP27 (BioGRID) [PMID 29298432]; SNRNP40 (BioGRID) [PMID 29298432, 37689310]; SNRNP70 (BioGRID) [PMID 29298432, 29802200]; SNRPA (IntAct/BioGRID) [PMID 29298432, 35271311]; SNRPA1 (IntAct/BioGRID) [PMID 29298432]; SNRPB (IntAct/BioGRID) [PMID 29298432, 35271311]; SNRPB2 (IntAct/BioGRID) [PMID 29298432, 35271311]; SNRPC (BioGRID) [PMID 29298432, 33961781, 35271311]; SNRPD1 (IntAct/BioGRID) [PMID 29298432]; SNRPD2 (IntAct/BioGRID) [PMID 26344197, 29298432]; SNRPD3 (IntAct/BioGRID) [PMID 29298432]; SNRPE (IntAct/BioGRID) [PMID 29298432].
ZC3H18 interacts with SNRPF (IntAct/BioGRID) [PMID 29298432, 35271311]; SNRPG (IntAct/BioGRID) [PMID 29298432]; SNU13 (IntAct/BioGRID) [PMID 22939629, 29298432]; SNW1 (IntAct/BioGRID) [PMID 28514442, 29298432, 33961781]; SOD1 (IntAct/BioGRID) [PMID 26496610, 29298432]; SON (BioGRID) [PMID 29298432, 33961781]; SP1 (IntAct/BioGRID) [PMID 35140242]; SPEN (BioGRID) [PMID 29298432, 33961781]; SPG7 (BioGRID) [PMID 29298432]; SPTBN1 (BioGRID) [PMID 29298432]; SPTBN2 (BioGRID) [PMID 29298432]; SRFBP1 (BioGRID) [PMID 29298432]; SRP14 (IntAct/BioGRID) [PMID 29298432]; SRP68 (BioGRID) [PMID 29298432]; SRP72 (BioGRID) [PMID 29298432]; SRP9 (BioGRID) [PMID 29298432]; SRPK1 (BioGRID) [PMID 29298432]; SRPK2 (BioGRID) [PMID 26167880, 29298432, 33961781]; SRRM1 (IntAct/BioGRID) [PMID 28514442, 29298432, 33961781]; SRRM2 (IntAct/BioGRID) [PMID 26344197, 28514442, 29298432]; SRRT (IntAct/BioGRID) [PMID 26344197, 28514442, 29298432, 33961781]; SRSF1 (IntAct/BioGRID) [PMID 28514442, 29298432, 33961781]; SRSF10 (IntAct/BioGRID) [PMID 28514442, 29298432, 33961781]; SRSF11 (BioGRID) [PMID 29298432, 33961781]; SRSF12 (IntAct/BioGRID) [PMID 28514442, 29298432, 33961781].
ZC3H18 interacts with SRSF2 (IntAct/BioGRID) [PMID 29298432]; SRSF3 (IntAct/BioGRID) [PMID 29298432, 33961781]; SRSF4 (BioGRID) [PMID 29298432]; SRSF5 (BioGRID) [PMID 29298432, 33961781]; SRSF6 (IntAct/BioGRID) [PMID 29298432, 33961781]; SRSF7 (IntAct/BioGRID) [PMID 29298432, 33961781]; SRSF8 (IntAct/BioGRID) [PMID 28514442, 29298432, 33961781]; SRSF9 (IntAct/BioGRID) [PMID 29298432]; SSB (BioGRID) [PMID 29298432]; SSR1 (BioGRID) [PMID 29298432]; SSRP1 (BioGRID) [PMID 26344197, 29298432, 35271311]; STAU1 (BioGRID) [PMID 29298432]; SUB1 (BioGRID) [PMID 29298432]; SUGP2 (BioGRID) [PMID 29298432]; SULF2 (BioGRID) [PMID 33961781]; SUPT16H (BioGRID) [PMID 26344197, 29298432]; SUPT5H (BioGRID) [PMID 35271311]; SURF6 (BioGRID) [PMID 29298432]; SUZ12 (BioGRID) [PMID 27634302]; SYF2 (IntAct/BioGRID) [PMID 28514442, 29298432, 33961781]; SYNCRIP (BioGRID) [PMID 29298432]; TAF15 (BioGRID) [PMID 29884807]; TBL2 (BioGRID) [PMID 29298432]; TBL3 (BioGRID) [PMID 29298432]; TCERG1 (BioGRID) [PMID 29298432].
ZC3H18 interacts with TCOF1 (BioGRID) [PMID 29298432]; TECR (BioGRID) [PMID 29298432]; TEK (IntAct/BioGRID) [PMID 35384245]; TERF1 (IntAct/BioGRID) [PMID 21044950]; TERF2 (IntAct/BioGRID) [PMID 21044950]; TERF2IP (BioGRID) [PMID 34079125]; TEX10 (BioGRID) [PMID 29298432]; TFIP11 (BioGRID) [PMID 29298432]; THOC1 (BioGRID) [PMID 29298432]; THOC2 (BioGRID) [PMID 29298432]; THOC3 (BioGRID) [PMID 29298432]; THOC5 (BioGRID) [PMID 29298432]; THOC6 (BioGRID) [PMID 29298432]; THOC7 (BioGRID) [PMID 29298432]; THRAP3 (IntAct/BioGRID) [PMID 29298432]; TIMM13 (BioGRID) [PMID 29298432]; TIMM50 (BioGRID) [PMID 29298432]; TIPARP (BioGRID) [PMID 35439318]; TLN2 (BioGRID) [PMID 29298432]; TMA7 (BioGRID) [PMID 29298432]; TMPO (BioGRID) [PMID 29298432]; TNIP2 (BioGRID) [PMID 27609421]; TOMM20 (BioGRID) [PMID 29298432]; TOP1 (BioGRID) [PMID 29298432, 35271311]; TOP2A (BioGRID) [PMID 29298432].
ZC3H18 interacts with TOPORS (IntAct/BioGRID) [PMID 28514442, 33961781]; TP53 (BioGRID) [PMID 29298432]; TPI1 (BioGRID) [PMID 29298432]; TRA2A (IntAct/BioGRID) [PMID 28514442, 29298432, 33961781]; TRA2B (IntAct/BioGRID) [PMID 29298432, 33961781]; TRAP1 (BioGRID) [PMID 29298432]; TRIM24 (BioGRID) [PMID 31753913]; TRIM28 (BioGRID) [PMID 29298432]; TRIM67 (BioGRID) [PMID 36215168]; TRPM8 (BioGRID) [PMID 22939629]; TSPYL1 (IntAct/BioGRID) [PMID 28514442, 33961781]; TSPYL2 (IntAct/BioGRID) [PMID 28514442, 33961781]; TSSC4 (BioGRID) [PMID 29298432]; TUBB (BioGRID) [PMID 29298432]; TUFM (BioGRID) [PMID 29298432]; TWNK (IntAct/BioGRID) [PMID 28514442, 33961781]; TXNL4A (BioGRID) [PMID 29298432]; U2AF1 (BioGRID) [PMID 29298432]; U2AF2 (IntAct/BioGRID) [PMID 28514442, 29298432, 33961781]; U2SURP (BioGRID) [PMID 29298432]; UBE2S (BioGRID) [PMID 22939629]; UBL5 (BioGRID) [PMID 29298432]; UPF1 (IntAct/BioGRID) [PMID 28514442, 29298432]; USP10 (BioGRID) [PMID 22939629]; USP39 (BioGRID) [PMID 22939629, 29298432].
ZC3H18 interacts with UTP18 (BioGRID) [PMID 29298432]; UTS2 (BioGRID) [PMID 29298432]; VANGL1 (IntAct/BioGRID) [PMID 28514442, 33961781]; VASN (BioGRID) [PMID 22939629]; VDAC1 (BioGRID) [PMID 29298432]; VIM (IntAct/BioGRID) [PMID 29298432]; VIRMA (IntAct/BioGRID) [PMID 28514442, 29298432, 33961781]; WBP11 (BioGRID) [PMID 29298432]; WDR12 (BioGRID) [PMID 29298432]; WDR18 (BioGRID) [PMID 29298432]; WDR3 (BioGRID) [PMID 29298432]; WDR33 (IntAct/BioGRID) [PMID 28514442, 29298432, 33961781]; WDR36 (BioGRID) [PMID 29298432]; WDR43 (BioGRID) [PMID 29298432]; WDR5 (BioGRID) [PMID 29298432]; WDR70 (BioGRID) [PMID 22939629]; WDR83 (IntAct/BioGRID) [PMID 28514442, 33961781]; WTAP (BioGRID) [PMID 29298432]; XAB2 (IntAct/BioGRID) [PMID 28514442, 29298432, 33961781]; XRCC5 (BioGRID) [PMID 29298432]; XRCC6 (BioGRID) [PMID 29298432, 30585729]; XRN2 (BioGRID) [PMID 29298432]; YBX1 (IntAct/BioGRID) [PMID 29298432]; YBX3 (IntAct/BioGRID) [PMID 29298432]; YTHDC1 (IntAct/BioGRID) [PMID 28514442, 33961781].
ZC3H18 interacts with YTHDC2 (BioGRID) [PMID 29298432]; YWHAE (BioGRID) [PMID 29298432]; YWHAG (IntAct) [PMID 17353931]; YWHAZ (BioGRID) [PMID 29298432]; ZBTB2 (BioGRID) [PMID 33301849]; ZC3H11A (IntAct/BioGRID) [PMID 28514442, 29298432, 33961781]; ZC3H13 (IntAct/BioGRID) [PMID 28514442, 29298432, 33961781]; ZC3H14 (IntAct/BioGRID) [PMID 28514442, 33961781]; ZC3H4 (BioGRID) [PMID 29298432]; ZC3HAV1 (BioGRID) [PMID 29298432]; ZCCHC3 (IntAct/BioGRID) [PMID 28514442, 29298432, 33961781]; ZCCHC8 (IntAct/BioGRID) [PMID 28514442, 29298432, 33961781]; ZFC3H1 (IntAct/BioGRID) [PMID 28514442, 29298432, 33961781]; ZFR (BioGRID) [PMID 29298432]; ZMAT2 (BioGRID) [PMID 29298432]; ZMYND11 (BioGRID) [PMID 35705031]; ZNF207 (BioGRID) [PMID 29298432]; ZNF214 (IntAct/BioGRID) [PMID 28514442, 33961781]; ZNF326 (BioGRID) [PMID 29298432]; ZNF330 (BioGRID) [PMID 34079125]; ZNF346 (BioGRID) [PMID 33961781]; ZNF543 (BioGRID) [PMID 33961781]; ZNF816 (IntAct/BioGRID) [PMID 28514442, 33961781]; ZNF830 (BioGRID) [PMID 29298432]; ZNHIT3 (IntAct) [PMID 29298432].
ZC3H18 interacts with ZRANB1 (BioGRID) [PMID 35944360]; ZRANB2 (BioGRID) [PMID 29298432].